cfa-miR-8799a
Canis lupus familiaris, miRDB v6.0

Method: targets predicted by MirTarget, scored from 50 to 100; a score above 80 is most likely real

Predicted targets, score 80 to 90 (29):
ABCC2, ADIPOR2, AKAP5, ANTXR2, ATP2B2, CAPG, CSF1R, DDHD2, FXYD6, INTS14, JAG1, KCNJ8, KRT124, LOC106559329, MASP2, MED11, NAA11, NDRG4, NEK9, PAX5, POFUT4, PPP4R4, SKI, SLC24A2, SLC26A7,
SMIM14, TAB2, TMEM169, TTC9

Predicted targets, score 90 to 100 (3):
- CNTNAP2 (contactin associated protein 2)
- PCMTD1 (protein-L-isoaspartate (D-aspartate) O-methyltransferase domain containing 1)
- PIK3CA (phosphatidylinositol-4,5-bisphosphate 3-kinase catalytic subunit alpha)

Transcript models since retired from RefSeq, score 80 or more (57):
- XM_003431985
- XM_003432745
- XM_003435066
- XM_005615503
- XM_005617066
- XM_005618616
- XM_005619538
- XM_005623479
- XM_005628645
- XM_005629215
- XM_005629216
- XM_005629217
- XM_005629218
- XM_005630310
- XM_005630924
- XM_005631964
- XM_005632159
- XM_005632162
- XM_005632163
- XM_005632318
- XM_005632319
- XM_005633758
- XM_005637060
- XM_005637371
- XM_005638526
- XM_005640221
- XM_005640222
- XM_005642288
- XM_014106444
- XM_014109175
- XM_014109177
- XM_014109973
- XM_014110275
- XM_014110301
- XM_014110316
- XM_014110328
- XM_014112730
- XM_014113785
- XM_014115135
- XM_014116015
- XM_014116140
- XM_014116677
- XM_014116678
- XM_014116679
- XM_014116680
- XM_014119544
- XM_534091
- XM_535146
- XM_537472
- XM_540138
- XM_541145
- XM_543766
- XM_848200
- XM_848421
- XM_849522
- XM_862432
- XM_863433
